CREBBP (Homo sapiens): relations recorded in curated interaction databases (part 1 of 2)

CREBBP interacts with ABCC9 (HPRD) [PMID 12189208]; ACE2 (BioGRID) [PMID 37499664]; ACSS1 (BioGRID) [PMID 32238831]; ACTA2 (BioGRID/HPRD) [PMID 16051665]; ACTB (BioGRID) [PMID 32238831]; ADIPOQ (BIND) [PMID 15619633]; AFP (BioGRID) [PMID 31811908]; AIRE (BIND/BioGRID/HPRD) [PMID 10748110, 12929931]; AKT1 (IntAct/BioGRID) [PMID 19995607, 23434580]; AKT1S1 (BIND) [PMID 15829968]; ALX1 (HPRD) [PMID 12929931]; ANAPC2 (BioGRID) [PMID 16319895]; ANAPC5 (BioGRID) [PMID 16319895]; ANAPC7 (BioGRID) [PMID 16319895, 19826003]; ANKS1A (BioGRID) [PMID 32238831]; ANKS1B (BioGRID) [PMID 32238831]; ANXA7 (BioGRID) [PMID 32238831]; AP1B1 (HPRD) [PMID 15752756]; APC (IntAct/BioGRID) [PMID 20936779]; APOA1 (BIND) [PMID 15808510]; APP (BioGRID) [PMID 32238831]; AR (IntAct/BioGRID/HPRD) [PMID 9482849, 9822653, 12810069, 15691881, 20541699, 33640491 and 1 more]; ARID1A (BioGRID) [PMID 35831314]; ARID1B (BioGRID) [PMID 35831314]; ARPC4 (BIND) [PMID 15619633].
CREBBP interacts with ASXL2 (BioGRID) [PMID 15657427, 17697320]; ATF1 (BioGRID) [PMID 8663317, 32238831]; ATF2 (BioGRID/HPRD) [PMID 9659924, 9786917, 10327051, 11564156, 16303757, 17296604 and 1 more]; ATF3 (BioGRID) [PMID 19932681]; ATF4 (IntAct/BioGRID) [PMID 9295363, 10350644, 11564156, 25241761]; ATF7IP (BioGRID) [PMID 28680062]; ATG3 (BioGRID) [PMID 19932681]; ATM (BIND) [PMID 15808510]; ATRX (BioGRID) [PMID 28680062]; ATXN3 (BioGRID) [PMID 12297501, 17885668, 30994454]; BAG2 (BioGRID) [PMID 33961781]; BAG5 (BioGRID) [PMID 32238831]; BAX (BIND) [PMID 15829968]; BBC3 (BIND/BioGRID) [PMID 15829968, 27626385]; BCAT2 (BioGRID) [PMID 32467562]; BCL3 (HPRD) [PMID 10497212]; BCL6 (BioGRID) [PMID 21390126]; BIRC2 (BIND) [PMID 15808510]; BIRC3 (BIND) [PMID 15808510]; BLVRB (BIND) [PMID 15829968]; BMAL1 (IntAct/DIP/BioGRID) [PMID 24737000, 26164627]; BMI1 (BioGRID) [PMID 24457600]; BNIP3L (BIND) [PMID 15607964]; BPIFB4 (BIND) [PMID 15616580]; BRCA1 (BIND/BioGRID) [PMID 9443979, 9926942, 10655477, 11782371, 12700228, 16417649 and 1 more].
CREBBP interacts with BRD4 (BioGRID) [PMID 32416067]; BRIP1 (BioGRID) [PMID 22792074]; BRMS1 (BioGRID) [PMID 25675294]; C20orf141 (BIND) [PMID 15616580]; C3orf62 (IntAct/BioGRID) [PMID 26186194, 28514442, 33961781, 35016035]; CACNB3 (BIND) [PMID 15616580]; CALCOCO1 (HPRD) [PMID 16931570]; CAMK4 (HPRD) [PMID 11970865]; CAMSAP2 (BioGRID) [PMID 32238831]; CARM1 (BioGRID/HPRD) [PMID 11701890, 12374746, 15731352, 17043108]; CASP8AP2 (BioGRID) [PMID 28680062]; CBX4 (BioGRID) [PMID 28680062]; CCAR2 (BioGRID) [PMID 30893604]; CCDC14 (BIND) [PMID 15619633]; CCN2 (IntAct/BioGRID) [PMID 28514442, 33961781]; CCNA2 (IntAct/BioGRID) [PMID 26186194, 28514442, 33961781]; CCNC (BioGRID) [PMID 9710619]; CCND1 (BIND) [PMID 15808510]; CCND2 (BIND) [PMID 15616580]; CCND3 (IntAct/BioGRID) [PMID 26186194, 28514442, 33961781]; CCNE1 (BioGRID) [PMID 15555599]; CD209 (BIND) [PMID 15829968]; CD82 (BIND) [PMID 15808510]; CDC16 (BioGRID) [PMID 16319895]; CDC20 (BioGRID) [PMID 16319895, 19826003].
CREBBP interacts with CDC25A (BioGRID) [PMID 27462461]; CDC25B (HPRD) [PMID 11689696]; CDC27 (BioGRID) [PMID 19826003, 21454660]; CDC42EP5 (BIND) [PMID 15829968]; CDCA3 (BIND) [PMID 15616580]; CDH1 (BioGRID) [PMID 16319895, 19114997]; CDH2 (BioGRID/HPRD) [PMID 13678586, 19114997]; CDK2 (IntAct/BioGRID) [PMID 23455922, 23602568, 26186194, 28514442, 33961781]; CDK4 (BIND) [PMID 15616580]; CDK5RAP3 (HPRD) [PMID 16012757]; CDK7 (BioGRID) [PMID 35831314]; CDK8 (DIP/BioGRID) [PMID 9710619, 16799563]; CDK9 (BioGRID) [PMID 36736316]; CDKN1A (BIND/IntAct/BioGRID) [PMID 10764767, 15710329, 15743834, 25241761, 27626385, 33961781]; CDKN1B (BIND) [PMID 15616580]; CDX2 (HPRD) [PMID 19117933]; CEBPA (HPRD) [PMID 12857754]; CEBPB (BIND/BioGRID/HPRD) [PMID 12857754, 15616580]; CEBPD (BioGRID/HPRD) [PMID 12857754]; CENPJ (BioGRID/HPRD) [PMID 15687488]; CEP250 (BIND) [PMID 15616580]; CEP290 (BioGRID) [PMID 32238831]; CHAF1A (BioGRID) [PMID 28680062]; CHD3 (BioGRID) [PMID 28680062]; CHRDL1 (BioGRID) [PMID 32238831].
CREBBP interacts with CHUK (IntAct/BioGRID) [PMID 11971985, 12789342, 14597638, 17434128]; CIITA (BioGRID) [PMID 11046145]; CITED1 (BioGRID/HPRD) [PMID 10722728, 33961781]; CITED2 (BioGRID) [PMID 9887100]; CITED4 (HPRD) [PMID 11744733]; CLASP2 (BIND/BioGRID) [PMID 15619633, 32238831]; CLOCK (BioGRID) [PMID 26164627]; CNOT3 (BIND/HPRD) [PMID 15752756, 15829968]; CNTRL (BioGRID) [PMID 32238831]; COPS2 (IntAct/BioGRID) [PMID 23441852]; CPNE1 (BIND) [PMID 15616580]; CPSF4 (BioGRID) [PMID 26628108]; CPSF6 (BioGRID) [PMID 17172643]; CREB1 (BIND/IntAct/DIP/BioGRID/HPRD) [PMID 7870179, 7913207, 8028671, 8413673, 8663317, 9413984 and 25 more]; CREM (BioGRID/HPRD) [PMID 9006899]; CRTC1 (BioGRID) [PMID 15961999]; CRTC2 (IntAct) [PMID 17476304]; CRX (HPRD) [PMID 10708567]; CSK (HPRD) [PMID 10801129]; CSNK2A1 (BIND/BioGRID/HPRD) [PMID 9685505, 15616580, 16051665, 35271311]; CSNK2A2 (BioGRID/HPRD) [PMID 9685505, 16051665, 35271311]; CSNK2B (BioGRID) [PMID 35271311]; CSTF3 (BIND) [PMID 15808510]; CTBP1 (BIND/IntAct/BioGRID/HPRD) [PMID 15834423, 16122695, 34147029, 35016035]; CTBP2 (BioGRID) [PMID 35271311].
CREBBP interacts with CTDSPL (BIND) [PMID 15619633]; CTNNB1 (IntAct/BioGRID/HPRD) [PMID 11973335, 16476742, 18347063, 19223551, 21751375, 23273993 and 5 more]; CTSD (BIND) [PMID 15808510]; CUL3 (BioGRID) [PMID 35563538]; CUL5 (BioGRID) [PMID 35831314]; CUX1 (BioGRID) [PMID 10852958]; CYP24A1 (BIND) [PMID 15616580]; CYTH2 (BIND) [PMID 15829968]; DACH1 (HPRD) [PMID 12215533]; DAXX (BIND/IntAct/BioGRID/HPRD) [PMID 11799127, 16287980, 32545337]; DCN (BIND) [PMID 15616580]; DDA1 (BioGRID) [PMID 37689310]; DDB2 (BIND) [PMID 15808510]; DDIT3 (BioGRID) [PMID 20829347]; DDX11 (BIND) [PMID 15616580]; DDX17 (BioGRID) [PMID 17226766]; DDX3X (BioGRID) [PMID 28128295]; DDX5 (BioGRID/HPRD) [PMID 12527917]; DEK (BioGRID) [PMID 15987677]; DLG2 (BIND) [PMID 15808510]; DPP9 (BIND) [PMID 15829968]; DUX4 (BioGRID) [PMID 26951377]; DYRK1A (IntAct/BioGRID) [PMID 23602568, 30137413]; DYRK1B (IntAct/BioGRID) [PMID 23602568, 32707033]; E2F1 (BioGRID) [PMID 8932363, 12748276].
CREBBP interacts with E2F3 (BioGRID) [PMID 12748276, 32945392]; E2F5 (HPRD) [PMID 10783242]; EBF1 (BioGRID/HPRD) [PMID 12748286]; EEF1A1 (BioGRID) [PMID 32238831]; EEF2 (BioGRID) [PMID 32238831]; EGLN3 (BioGRID) [PMID 26972000]; EGR1 (BIND/BioGRID/HPRD) [PMID 9806899, 15225550]; EHD1 (BIND) [PMID 15808510]; EID1 (BioGRID) [PMID 15987788, 24167073]; EID3 (BioGRID/HPRD) [PMID 15987788]; EIF2B1 (HPRD) [PMID 15752756]; EIF3D (BioGRID) [PMID 28680062]; EIF4ENIF1 (IntAct/BioGRID) [PMID 27173435]; EIF4G2 (BioGRID) [PMID 32238831]; EIF6 (BIND) [PMID 15616580]; ELAVL1 (BioGRID) [PMID 19322201]; ELF3 (HPRD) [PMID 15075319]; ELK1 (BioGRID/HPRD) [PMID 8941362]; ENO2 (BIND) [PMID 15616580]; EP300 (IntAct/BioGRID/HPRD) [PMID 9267036, 9659901, 10075656, 10327051, 10673036, 10899165 and 11 more]; EPAS1 (BioGRID) [PMID 23275444, 25689462]; EPG5 (BioGRID) [PMID 32238831]; EPHA3 (BIND) [PMID 15619633]; ERC1 (BIND) [PMID 15616580]; ERCC1 (BIND) [PMID 15829968].
CREBBP interacts with ERCC2 (BIND) [PMID 15829968]; ERCC3 (BioGRID) [PMID 35831314]; ERG (IntAct/BioGRID) [PMID 35140242]; ERGIC3 (BIND) [PMID 15616580]; ESR1 (BioGRID/HPRD) [PMID 8616895, 9192902, 11113179, 11782371, 14766010, 16417649 and 4 more]; ESR2 (BioGRID) [PMID 18765668]; ETS1 (IntAct/BioGRID/HPRD) [PMID 7774816, 9528793, 15572696, 18443043, 35140242]; ETS2 (BioGRID/HPRD) [PMID 10358095, 14722092, 15572696]; ETV4 (IntAct/BioGRID) [PMID 35140242]; EWSR1 (BioGRID/HPRD) [PMID 12459554, 24999758, 32238831]; EXOC5 (BioGRID) [PMID 32238831]; F2 (BioGRID) [PMID 9482849]; FAF1 (BioGRID) [PMID 28680062]; FAM13A (HPRD) [PMID 11481323]; FBXL19 (BioGRID) [PMID 28611184]; FBXO38 (BioGRID) [PMID 28680062]; FEV (IntAct/BioGRID) [PMID 35140242]; FGF2 (BioGRID) [PMID 22539306]; FGF4 (BIND) [PMID 15808510]; FGFR1 (IntAct/BioGRID/HPRD) [PMID 15929978, 19261810, 22539306, 25241761]; FHIT (BIND) [PMID 15619633]; FHL1 (BioGRID) [PMID 22219185]; FHL2 (BioGRID/HPRD) [PMID 15572674]; FLI1 (BIND) [PMID 15808510]; FLRT1 (BIND) [PMID 15808510].
CREBBP interacts with FMO2 (BioGRID) [PMID 20452968]; FOS (IntAct/BioGRID) [PMID 10487758, 11782371, 16055710, 35140242]; FOSB (BIND/BioGRID) [PMID 15025563, 15829968]; FOSL1 (BIND/BioGRID) [PMID 15025563, 15808510]; FOXH1 (BioGRID) [PMID 33323411]; FOXI1 (IntAct/BioGRID) [PMID 35140242]; FOXM1 (BioGRID/HPRD) [PMID 15024056, 19737929, 27542221, 28387346]; FOXO1 (IntAct/BioGRID/HPRD) [PMID 10973497, 15220471, 16154098, 24419059, 25609649]; FOXO3 (IntAct/BioGRID) [PMID 15126506, 22474372, 25609649]; FOXO4 (BioGRID/HPRD) [PMID 10973497, 15126506, 20874444]; FOXQ1 (IntAct/BioGRID) [PMID 35140242]; FUS (BioGRID) [PMID 32238831]; FUT3 (BIND) [PMID 15829968]; GAA (BioGRID) [PMID 32238831]; GABPA (HPRD) [PMID 9990060]; GAK (HPRD) [PMID 15752756]; GAL (BIND) [PMID 15808510]; GAP43 (BIND) [PMID 15619633]; GAPDH (BIND) [PMID 15616580]; GATA1 (BioGRID/HPRD) [PMID 12496368]; GATA2 (IntAct/DIP/BioGRID) [PMID 18250304, 35140242]; GATA3 (IntAct/BioGRID) [PMID 29453984, 35140242]; GATAD2A (BioGRID) [PMID 28680062]; GCM1 (IntAct/BioGRID/HPRD) [PMID 16166624, 20855292, 35140242]; GDF15 (BIND) [PMID 15829968].
CREBBP interacts with GET1 (HPRD) [PMID 12189208]; GIPC1 (BIND) [PMID 15829968]; GJB1 (BIND) [PMID 15616580]; GLI3 (BioGRID/HPRD) [PMID 10075717, 17000779, 32238831]; GMEB1 (HPRD) [PMID 10894151]; GMEB2 (BioGRID/HPRD) [PMID 10894151]; GPI (BIND) [PMID 15829968]; GPR161 (BioGRID) [PMID 32238831]; GRIA3 (BioGRID) [PMID 32238831]; GRIP1 (BioGRID) [PMID 17257825]; GSG1 (BIND) [PMID 15616580]; GSTO2 (BioGRID) [PMID 32238831]; GSTP1 (BIND) [PMID 15808510]; GTF2B (IntAct/BioGRID) [PMID 10196247, 11782371, 11864601]; GTF2F1 (BioGRID) [PMID 35831314]; GTF2H1 (BIND) [PMID 15808510]; H2AC4 (BioGRID) [PMID 12665567]; H2AC8 (BioGRID) [PMID 12665567]; H2BC21 (BioGRID) [PMID 21739721]; H2BC3 (BioGRID) [PMID 12665567, 14720327]; H3-3A (BIND/HPRD) [PMID 15616580]; H3-3B (BIND/HPRD) [PMID 15616580]; H3-4 (BioGRID) [PMID 11163245, 27934968]; H3C1 (BioGRID) [PMID 10097092, 11585930, 12566391, 12665567, 14720327, 15005629 and 7 more]; H3C10 (BioGRID) [PMID 10097092, 11585930, 12566391, 12665567, 14720327, 15005629 and 7 more].
CREBBP interacts with H3C11 (BioGRID) [PMID 10097092, 11585930, 12566391, 12665567, 14720327, 15005629 and 7 more]; H3C12 (BioGRID) [PMID 10097092, 11585930, 12566391, 12665567, 14720327, 15005629 and 7 more]; H3C2 (BioGRID) [PMID 10097092, 11585930, 12566391, 12665567, 14720327, 15005629 and 7 more]; H3C3 (BioGRID) [PMID 10097092, 11585930, 12566391, 12665567, 14720327, 15005629 and 7 more]; H3C4 (BioGRID) [PMID 10097092, 11585930, 12566391, 12665567, 14720327, 15005629 and 7 more]; H3C6 (BioGRID) [PMID 10097092, 11585930, 12566391, 12665567, 14720327, 15005629 and 7 more]; H3C7 (BioGRID) [PMID 10097092, 11585930, 12566391, 12665567, 14720327, 15005629 and 7 more]; H3C8 (BioGRID) [PMID 10097092, 11585930, 12566391, 12665567, 14720327, 15005629 and 7 more]; H4C1 (IntAct/DIP/BioGRID) [PMID 10097092, 11163245, 12566391, 12665567, 14720327, 15005629 and 4 more]; H4C11 (IntAct/DIP/BioGRID) [PMID 10097092, 11163245, 12566391, 12665567, 14720327, 15005629 and 4 more]; H4C12 (IntAct/DIP/BioGRID) [PMID 10097092, 11163245, 12566391, 12665567, 14720327, 15005629 and 4 more]; H4C13 (IntAct/DIP/BioGRID) [PMID 10097092, 11163245, 12566391, 12665567, 14720327, 15005629 and 4 more]; H4C14 (IntAct/DIP/BioGRID) [PMID 10097092, 11163245, 12566391, 12665567, 14720327, 15005629 and 4 more]; H4C15 (IntAct/DIP/BioGRID) [PMID 10097092, 11163245, 12566391, 12665567, 14720327, 15005629 and 4 more]; H4C16 (IntAct/DIP/BioGRID) [PMID 10097092, 11163245, 12566391, 12665567, 14720327, 15005629 and 4 more]; H4C2 (IntAct/DIP/BioGRID) [PMID 10097092, 11163245, 12566391, 12665567, 14720327, 15005629 and 4 more]; H4C3 (IntAct/DIP/BioGRID) [PMID 10097092, 11163245, 12566391, 12665567, 14720327, 15005629 and 4 more]; H4C4 (IntAct/DIP/BioGRID) [PMID 10097092, 11163245, 12566391, 12665567, 14720327, 15005629 and 4 more]; H4C5 (IntAct/DIP/BioGRID) [PMID 10097092, 11163245, 12566391, 12665567, 14720327, 15005629 and 4 more]; H4C6 (IntAct/DIP/BioGRID) [PMID 10097092, 11163245, 12566391, 12665567, 14720327, 15005629 and 4 more]; H4C8 (IntAct/DIP/BioGRID) [PMID 10097092, 11163245, 12566391, 12665567, 14720327, 15005629 and 4 more]; H4C9 (IntAct/DIP/BioGRID) [PMID 10097092, 11163245, 12566391, 12665567, 14720327, 15005629 and 4 more]; HBB (BIND) [PMID 15808510]; HBE1 (BIND) [PMID 15808510]; HBP1 (BioGRID) [PMID 21967847].
CREBBP interacts with HCK (BioGRID) [PMID 22364282]; HDAC1 (BioGRID/HPRD) [PMID 16528103, 16787918]; HDAC2 (BioGRID) [PMID 10958685, 20388487]; HDAC3 (BioGRID/HPRD) [PMID 16528103]; HDAC7 (BIND) [PMID 15616580]; HELZ (IntAct/BioGRID) [PMID 27173435]; HERC5 (BioGRID) [PMID 34147029]; HES6 (BioGRID) [PMID 18160400]; HESX1 (BIND) [PMID 15619633]; HEXA (BioGRID) [PMID 32238831]; HIF1A (BIND/IntAct/BioGRID/HPRD) [PMID 8917528, 9887100, 10202154, 11959977, 11983697, 15154850 and 10 more]; HIPK1 (BioGRID) [PMID 28680062]; HIPK2 (BioGRID/HPRD) [PMID 11740489]; HIPK3 (BioGRID) [PMID 28680062]; HIVEP1 (BioGRID) [PMID 32238831]; HIVEP2 (BioGRID) [PMID 32238831]; HLF (BioGRID/HPRD) [PMID 10202154, 11983697]; HMG20A (BioGRID) [PMID 32238831]; HMGA1 (BioGRID/HPRD) [PMID 9809067, 10428834, 10428837]; HMGB1 (BioGRID) [PMID 15005629]; HMGB2 (BioGRID) [PMID 15005629]; HMGXB4 (BioGRID) [PMID 28680062]; HNF1A (BioGRID/HPRD) [PMID 10777539, 15598887]; HNF1B (IntAct/BioGRID/HPRD) [PMID 15509593, 35140242]; HNF4A (BioGRID) [PMID 9434765, 9792714, 10085149, 10882110, 18552123].
CREBBP interacts with HNRNPL (BioGRID) [PMID 28611215, 32238831]; HOXA10 (BioGRID/HPRD) [PMID 11585930]; HOXA11 (HPRD) [PMID 11585930]; HOXA9 (BioGRID/HPRD) [PMID 11585930, 15161102]; HOXB1 (HPRD) [PMID 11585930]; HOXB2 (BioGRID/HPRD) [PMID 11585930]; HOXB3 (BioGRID/HPRD) [PMID 11585930]; HOXB4 (BioGRID/HPRD) [PMID 11585930]; HOXB6 (BioGRID/HPRD) [PMID 11585930, 15269212]; HOXB7 (BioGRID/HPRD) [PMID 10435624, 11585930]; HOXB9 (BioGRID/HPRD) [PMID 11585930]; HOXC10 (BIND) [PMID 15616580]; HOXC8 (BIND) [PMID 15616580]; HOXD10 (BioGRID/HPRD) [PMID 11585930]; HOXD12 (BioGRID) [PMID 11585930]; HOXD13 (BioGRID) [PMID 11585930]; HOXD4 (BioGRID/HPRD) [PMID 11585930]; HSF1 (BIND/BioGRID/HPRD) [PMID 14960326]; HSPA8 (BioGRID) [PMID 28465257]; HSPB1 (BioGRID) [PMID 30780033]; HTT (BIND/IntAct/BioGRID/HPRD) [PMID 10823891, 11264541, 11607033, 15225551, 15994095, 16456924 and 2 more]; HUWE1 (BioGRID) [PMID 32238831]; ICAM1 (BIND) [PMID 15829968]; IDH3B (BIND) [PMID 15616580]; IER2 (BIND) [PMID 15829968].
CREBBP interacts with IFNAR2 (IntAct/BioGRID) [PMID 17923090]; IGF2 (BIND) [PMID 15808510]; IGF2-AS (BIND) [PMID 15808510]; IGFBP6 (BIND) [PMID 15616580]; IKBKB (IntAct/BioGRID) [PMID 11971985, 14597638, 25241761, 35831314]; IKBKG (IntAct/BioGRID/HPRD) [PMID 11971985, 14597638]; IL11 (BIND) [PMID 15829968]; ING1 (BioGRID) [PMID 12015309]; INSR (BIND) [PMID 15829968]; IPO8 (BIND) [PMID 15616580]; IQGAP1 (BioGRID) [PMID 32238831]; IRF1 (BioGRID) [PMID 9659924]; IRF3 (BIND/IntAct/DIP/BioGRID/HPRD) [PMID 9488451, 9566918, 9660935, 10082512, 10521456, 11314014 and 18 more]; IRF5 (IntAct/DIP/BioGRID) [PMID 18836453, 20935208]; IRF7 (BioGRID/HPRD) [PMID 12604599]; IRF9 (BioGRID) [PMID 17923090]; ITPK1 (IntAct/DIP) [PMID 22308441]; JDP2 (HPRD) [PMID 12101239]; JPH2 (BIND) [PMID 15616580]; JUN (BioGRID/HPRD) [PMID 8028671, 9659924, 9786917, 10327051, 15994313, 17296604 and 1 more]; JUNB (BIND/BioGRID) [PMID 15025563, 15829968]; JUND (BIND) [PMID 15829968]; JUP (BioGRID) [PMID 26657156]; KAT2A (HPRD) [PMID 9742083]; KAT2B (IntAct/BioGRID/HPRD) [PMID 8684459, 9445475, 9659901, 9687513, 9710619, 11864601].
CREBBP interacts with KAT5 (BIND/BioGRID/HPRD) [PMID 16001085]; KAT6A (BioGRID) [PMID 15657427, 17697320]; KCNAB1 (BIND) [PMID 15619633]; KCNJ14 (BIND) [PMID 15829968]; KDM2A (BioGRID) [PMID 32238831, 36209140]; KDM2B (BioGRID) [PMID 31531877]; KDM3B (BioGRID) [PMID 22615488]; KDM6A (BioGRID) [PMID 32238831]; KDM6B (BioGRID) [PMID 32238831]; KHDRBS1 (IntAct/BioGRID/HPRD) [PMID 12496368, 15021911, 17891136, 28648376, 32238831]; KIF5A (BioGRID) [PMID 32238831]; KISS1 (BioGRID) [PMID 28680062]; KLF1 (IntAct/DIP/BioGRID) [PMID 11259590, 21670263]; KLF13 (BioGRID/HPRD) [PMID 11748222]; KLF15 (IntAct/BioGRID) [PMID 35016035, 35140242]; KLF2 (BioGRID) [PMID 21482710]; KLF4 (IntAct/BioGRID/HPRD) [PMID 10666450, 17908689, 21482710, 21539536, 35140242]; KLF5 (IntAct/BioGRID/HPRD) [PMID 12682370, 18500350, 35140242]; KLF8 (IntAct/BioGRID) [PMID 20107328, 35140242]; KLK3 (BIND) [PMID 15829968]; KMT2A (BioGRID/HPRD) [PMID 11259575, 12205094, 16799563, 17707401]; KPNA2 (BioGRID) [PMID 10801418, 16969114]; KPNA6 (BioGRID) [PMID 10801418]; KRT6B (BIND) [PMID 15616580]; KRT8 (BIND) [PMID 15616580].
CREBBP interacts with LAMP2 (BioGRID) [PMID 28465257]; LANCL1 (HPRD) [PMID 16051665]; LATS1 (BioGRID) [PMID 33945069]; LDLR (IntAct/BioGRID) [PMID 18660751]; LENG1 (BIND) [PMID 15829968]; LENG8 (BIND) [PMID 15829968]; LENG9 (BIND) [PMID 15829968]; LHX3 (IntAct/BioGRID) [PMID 35140242]; LIG1 (BIND) [PMID 15829968]; LIG4 (BioGRID) [PMID 22990118]; LMNB2 (BIND) [PMID 15829968]; LMO1 (BIND) [PMID 15808510]; LTF (BIND) [PMID 15619633]; LYN (BioGRID) [PMID 22364282]; MAF (BIND/BioGRID/HPRD) [PMID 11943779]; MAFB (IntAct) [PMID 20581830]; MAFG (HPRD) [PMID 11154691]; MAFK (BioGRID) [PMID 18241676]; MAML1 (BioGRID) [PMID 12050117]; MAML2 (BioGRID/HPRD) [PMID 15961999]; MANF (BIND) [PMID 15619633]; MAP1B (BioGRID) [PMID 32238831]; MAP3K5 (IntAct/BioGRID) [PMID 20936779]; MAPK1 (BioGRID) [PMID 8941362, 29259132]; MAPK10 (IntAct/BioGRID) [PMID 20936779].